Organism: Homo sapiens
Source: ChEA3 tissue library, muscle
Content: genes co-expressed with the factor in samples of this tissue

Co-expressed genes (300):
NPM1, MTF2, PPAT, SLC25A13, EIF3A, PGAM1P12, SUMO2P6, ANP32A, STK16, SUMO2P1, RAD9A, RP11-501C14.7, RP11-111F16.2, PKMP5, AC019097.7, TXNL4A, SMS, MKS1, COPZ1, LSM12P1, AC104297.1, EXOSC3, DHX40, DNAAF11, CCT2,
SNRPGP2, COX20P1, PTGES3P3, RPL22L1, PABPC1P2, SRSF5, PGAM4, EXOSC3P1, LTA4H, EMG1, SAAL1, RP11-15J10.1, HNRNPC, RSL24D1P1, RP11-490H24.5, AC092646.2, MCMBP, HAO1, SLC25A24, RP11-181C21.4, KB-67B5.12, DROSHA, RP11-447L10.1, RP11-601I15.1, BPNT1,
DTYMK, VDAC1P13, S100A13, BANF1P3, DPRXP5, SRPK1, PSMD14, RP11-321N4.5, MND1, HSPD1, VDAC1P1, SPCS3, RGPD1, HNRNPCP3, USP50, RAN, RACK1, RP11-514O12.4, AP2B1, PNRC2P1, RPS3, SINHCAF, RP11-152F13.10, VDAC1P4, C8A,
SMARCC1, IFT57, EIF3B, NMT1, HOXA1, PLTP, SMC3, FAIM, HSPA14, RP11-364P2.2, HNRNPR, AC067945.3, TVP23C-CDRT4, RP11-51L5.5, NF1P11, SMARCA5, TTC29, TMIGD2, RP13-225O21.5, CFAP206, SERPINB7, HNRNPCP8, TUBBP2, FAM216A, SERPINB4,
PLPP6, PRELID3BP1, LETM1P2, HIC2, SFPQP1, DSG2, NAMPTP1, CTD-2132N18.3, AC007041.2, LIN28B, WDR35, ARF4P3, GLULP3, SLC2A3P1, PGAM1P7, TCEA1P4, KIF5C, RP11-618P17.4, MIS18A, PCLAF, LDHAP7, RP11-339A11.1, DAP3, DPM1, DENR,
DNMT3B, PRELID3B, RP5-1065J22.4, RP11-561B11.2, RLIG1, PAICS, CENPCP1, GLB1L, E2F5, CTD-2319I12.10, SULT4A1, CBX2, RHEBP2, SLC25A5P1, FTH1P2, HNRNPA1P10, XPOTP1, VDAC1P5, ARHGAP19, FEM1B, RP11-447H19.3, NIPSNAP1, TPM3P7, HEPHL1, CEP72,
SLC35F2, ETS1, TTLL4, NUDT10, ZC3H15, GMPS, NUDCD2, TOPBP1, MSANTD3-TMEFF1, GTF2IRD1P1, IGF2BP1, AC125232.1, GORAB, EFNA3, MRPL2P1, FOXA3, CCT6A, SDCBPP3, ZCCHC3, AC009302.2, SPIN2B, PGAM1P6, ARMC10, RP11-686D22.7, ARL5AP4,
EIF5P1, ARMC10P1, PHF21B, EPGN, RP11-108A14.2, TUBB2B, HNRNPA1, PLEKHA8, BRWD3, SEPTIN3, LRRC34, TIMCC, SET, NPM1P32, AE000658.25, CBX3, MCHR1, MFSD1, RPSAP5, RP11-478B9.2, KDM1A, NUP160, RP3-481A17.1, ARID3B, KHDRBS1,
TOP1MT, AL021546.6, TOMM20, KNCN, NIFKP6, VPS33A, RCN1, TRIM71, RP1-223D17.1, HTRA2, NAE1, AP000275.65, CDH12P4, SNX29P1, PTGR1, RPA3, PLS3, SPDL1, CYCSP41, RSL24D1P3, KRAS, HTATSF1P2, PPP1R42, SLX9P1, AL022067.1,
EFCAB14P1, EIF4H, SRSF7, CDC25C, RP11-1378G18.1, ENO1P1, AC013470.6, RCN1P2, ANP32D, HSP90AB1, BOD1P1, SMOX, HNRNPA1P71, SOCS2, KCTD9P2, RCN1P1, CDCA7, AC005336.5, SALL4, CPA2, RP11-142C4.4, SLC6A12, SNRPEP6, TICRR, RP11-90H3.2,
LDHAP4, C5orf34, AC087499.7, ODAD3, RP11-445O16.2, POC1A, HSBP1, CCT5, NAP1L4P3, RP11-382B18.3, AC018712.2, BLMH, NPM1P51, CHEK1, RPS10-NUDT3, RP11-872D17.8, YWHABP2, SPDYE4, RP11-108F13.2, WDR75, DNAJC9, RNMT, MANF, HNRNPA1L3, PSME2P2,
EFNA4, MDFIC, CDCA5, MSH6, SRSF9, SAA3P, LDHAP3, RAB38, NIFKP3, OR2T11, SUPT16H, ISM2, SALL1, AC007677.2, INTS4, XPO5, DSC2, TRIM6, ZIC3, PTPN13, HMX1, SPDYA, SUV39H2, XXBAC-B476C20.11, PRMT3

Transcription factor: ALX1 (ALX homeobox 1)
